Organism: Drosophila melanogaster
Source: Alliance of Genome Resources disease annotations
Evidence codes: IEA electronic annotation

Associated genes (1):
- bt (bent): implicated via orthology, IEA based on TTN (Hsa)

Disease: congenital myopathy 5
A congenital myopathy that is characterized by the onset of muscle weakness in infancy manifest as neonatal hypotonia, delayed motor development, and often distal contractures and that has material basis in homozygous or compound heterozygous mutation in the gene encoding titin (TTN) on chromosome 2q31.
Identifier: DOID:0081341
Synonyms: CMYO5; CMYP5; Congenital Myopathy 5 with Cardiomyopathy; Early-Onset Myopathy with Fatal Cardiomyopathy; EOMFC; Salih Cmd
Parent terms: is a cardiomyopathy; is a autosomal recessive disease; is a congenital myopathy
